Organism: Caenorhabditis elegans
Source: WormEnrichr library GO Biological Process AutoRIF Predicted zscore
Set type: genes predicted for the term from their co-expression with genes already linked to it

Genes (200):
abts-3, acy-1, acy-2, aex-3, amt-3, apt-9, arcp-1, arrd-6, B0198.3, bug-1, C03H5.6, C26D10.6, C29H12.6, cab-1, cah-2, cah-6, cal-4, ccb-1, cdka-1, cest-19, cfi-1, cha-1, che-12, cka-2, ckk-1,
ckr-2, clh-2, clip-1, cmk-1, cpna-5, daf-5, dgk-1, dgk-3, dgk-5, DH11.5, dmsr-1, dmsr-8, dop-2, dop-5, egl-19, egl-2, exc-7, exp-2, F10E7.9, F20D6.8, F21D12.3, F28E10.1, F32B5.7, F54E4.3, F54G2.1,
flp-1, flp-9, fmil-1, frm-3, frm-8, frpr-9, gar-2, gbb-1, gbb-2, glb-24, glb-25, glc-3, glr-1, glr-5, gpa-7, gpcp-1, gpr-158, H01G02.3, H10E21.5, H11E01.3, hif-1, ida-1, ilcr-1, inx-1, jip-1,
jnk-1, jph-1, K02F2.5, K05F1.6, K09F5.6, kcnl-1, kcnl-3, kin-1, kin-29, kvs-2, kvs-3, lad-2, lev-10, lgc-39, lgc-56, lge-1, M03C11.1, madd-4, mapk-15, marc-5, max-1, mec-1, mfsd-6, mgl-3, mpz-1,
nca-2, ncx-4, nep-11, nep-21, nep-26, nhr-1, nlp-14, nlp-8, nlr-1, npr-18, npr-2, nrsn-1, nrx-1, nssp-70, olrn-1, pag-3, pde-1, pde-4, pdf-1, pdfr-1, pghm-1, pitp-1, plc-1, pll-1, plx-2,
prhg-1, ptl-1, ptp-1, ptp-3, qui-1, rab-3, rbf-1, rga-6, rgs-6, rhgf-1, rpy-1, sad-1, sbt-1, seb-3, shk-1, shl-1, shw-1, sipa-1, slo-1, snt-4, sol-1, srsy-2, ssr-2, sto-2, sue-1,
sul-2, syd-1, syg-1, T12A7.2, T13H5.1, T28D6.4, T28D6.5, tag-180, tbc-16, tbc-8, tom-1, tpa-1, trk-1, twk-17, twk-43, tyra-3, ubc-17, unc-1, unc-10, unc-103, unc-104, unc-13, unc-14, unc-18, unc-2,
unc-36, unc-41, unc-43, unc-53, unc-58, unc-7, unc-73, unc-77, unc-79, unc-80, unc-86, unc-9, VM106R.1, W03G11.4, W05H12.1, Y106G6G.2, Y54G2A.26, Y64G10A.7, Y73F8A.5, Y9C2UA.1, zag-1, ZC581.9, zfh-2, ZK265.7, ZK287.1

Gene set: neuron development (GO:0048666)
